# Ptpn3

Organism: Mus musculus
Source: miEAA, miRTarBase mature

microRNAs (11):
mmu-miR-143-3p, mmu-miR-3082-5p, mmu-miR-329-3p, mmu-miR-362-3p, mmu-miR-421-3p, mmu-miR-425-5p, mmu-miR-466b-3p, mmu-miR-466c-3p, mmu-miR-466p-3p, mmu-miR-509-3p, mmu-miR-5098
